# Prostate_gland_cancer_cell

Organism: Homo sapiens
Source: Enrichr library Jensen TISSUES
Set type: genes or proteins expressed in a tissue or cell type
Resource: http://tissues.jensenlab.org/

Genes (123):
CLU, DAB2IP, SNAI1, VAV3, HIF1A, SKP2, TMPRSS2, CDKN1B, CD44, CYCS, EZH2, TNF, TGFB1, EGF, PRKD3, CDK4, CASP8, IGFBP3, PCGEM1, IL6, MDM2, CXCR4, VDR, PTK2, ERBB3,
TP53, PCA3, BCL2L1, EFNA1, EP300, CAV1, MYC, SPDEF, MCL1, SNAI2, FGF2, PLK1, PTGS2, SYNPO2, EPHA2, HGF, TIPARP, HDAC1, SRC, CTNNB1, TNFRSF10B, NCOA4, CDK6, CCNB1, TNFSF10,
NCOA2, CDH2, MAPK3, GSK3B, ETV1, CDK1, GRPR, HSA-MIR-521, OR51E2, EGFR, GRP, VEGFA, HSA-MIR-205-5P, ERBB2, NFKBIA, WDR77, ANXA5, IGF1R, RHOA, IGF1, AKT1, MMP9, KLK3, PARP1, PSCA,
MMP2, BIRC2, STAT3, ST14, HSP90AA1, HOXB13, TGFB1I1, DCAF6, HMGN5, RPS6KB1, SERPINB5, PLAU, KLK2, CORIN, XIAP, GLIPR1, CDKN1A, ID1, CASP3, AMACR, PAWR, CDC25C, TPD52, MTOR, CASP9,
SPHK1, JUN, CCND1, TRPM8, AR, PTEN, AKR1C3, TNFRSF10A, FOXA1, HSPA5, ESR2, CDH1, FKBP4, NKX3-1, MAP2K7, NCOR1, CFLAR, MAPK8, CDK2, FOLH1, PTHLH, NDRG1, ALOX15B
